Set: GOBP_REGULATION_OF_REMOVAL_OF_SUPEROXIDE_RADICALS
Species: Mus musculus
Database: MSigDB 2026.2.Mm, GO biological process
Description: regulation of removal of superoxide radicals
Exact source: GO:2000121

Members (7):
Cd36, Gch1, Atox1, Nfe2l2, Atp7a, Dhfr, Fbln5
